Gene set: menadione TTD 00009191
Species: Homo sapiens
Database: Enrichr library DSigDB
Set type: genes related to a drug: targets, kinase assay hits, perturbation signatures and literature links
Resource: http://tanlab.ucdenver.edu/DSigDB/DSigDBv1.0/

Genes (31):
- ABCB1 (ATP binding cassette subfamily B member 1)
- ABHD5 (abhydrolase domain containing 5, lysophosphatidic acid acyltransferase)
- AHR (aryl hydrocarbon receptor)
- ALDH1A1 (aldehyde dehydrogenase 1 family member A1)
- AOX1 (aldehyde oxidase 1)
- AR (androgen receptor)
- ATXN2 (ataxin 2)
- BLM (BLM RecQ like helicase)
- CDC25A (cell division cycle 25A)
- CFTR (CF transmembrane conductance regulator)
- CYP19A1 (cytochrome P450 family 19 subfamily A member 1)
- CYP1A2 (cytochrome P450 family 1 subfamily A member 2)
- CYP2C19 (cytochrome P450 family 2 subfamily C member 19)
- CYP2D6 (cytochrome P450 family 2 subfamily D member 6 (gene/pseudogene))
- DRD3 (dopamine receptor D3)
- EHMT2 (euchromatic histone lysine methyltransferase 2)
- ESR1 (estrogen receptor 1)
- GAPDH (glyceraldehyde-3-phosphate dehydrogenase)
- GSTO1 (glutathione S-transferase omega 1)
- HBB (hemoglobin subunit beta)
- MAOA (monoamine oxidase A)
- MAOB (monoamine oxidase B)
- MAPT (microtubule associated protein tau)
- NFE2L2 (NFE2 like bZIP transcription factor 2)
- PLIN1 (perilipin 1)
- PLIN5 (perilipin 5)
- PPARD (peroxisome proliferator activated receptor delta)
- PTGER2 (prostaglandin E receptor 2)
- TDP1 (tyrosyl-DNA phosphodiesterase 1)
- TP53 (tumor protein p53)
- VDR (vitamin D receptor)
